Gene list: HSPA5
Species: Homo sapiens
Database: Harmonizome dataset KEA Substrates of Kinases
Description: heat shock 70kDa protein 5 (glucose-regulated protein, 78kDa). The protein encoded by this gene is a member of the heat shock protein 70 (HSP70) family. It is localized in the lumen of the endoplasmic reticulum (ER), and is involved in the folding and assembly of proteins in the ER. As this protein interacts with many ER proteins, it may play a key role in monitoring protein transport through the cell.[provided by RefSeq, Sep 2010] (NCBI Entrez Gene Database, 3309)
Link: http://www.ncbi.nlm.nih.gov/gene/3309
Set type: kinase
Association: substrate-kinase associations from low-throughput or high-throughput phosphoproteomics data
Measurement: association by data aggregation

Genes (1):
HSPA5
